Organism: Bos taurus
Source: Gene Ontology annotations
Aspect: biological process
Evidence codes: IBA biological aspect of ancestor; IEA electronic annotation; ISS sequence or structural similarity

Genes annotated directly (4):
- DAW1 (dynein assembly factor with WD repeats 1): acts upstream of or within positive effect, ISS
- IFT27: involved in, IEA; ISS; IBA
- IFT46: involved in, IEA; IBA
- IFT70B (tetratricopeptide repeat domain 30B): involved in, IEA; IBA

Genes annotated directly: involved in, IEA (10):
DYNC2I1, G3N118, IFT122, IFT25, IFT56, IFT74, IFT81, KIF3B, RPGR, WDR35

Genes annotated directly: involved in, IBA (8):
IFT88, IFT70A, LCA5L, DYNC2I2, MAK, IFT54, LCA5, IFT57

Further genes annotated to more specific terms (12):
- CEP131 (centrosomal protein 131)
- DYNC2LI1 (dynein cytoplasmic 2 light intermediate chain 1)
- DYNLL1 (dynein light chain LC8-type 1)
- DYNLT2B (dynein light chain Tctex-type 2B)
- GRK2 (G protein-coupled receptor kinase 2)
- IFT140
- IFT43
- IFT52
- PCM1 (pericentriolar material 1)
- SSX2IP (SSX family member 2 interacting protein)
- TULP3 (TUB like protein 3)
- WDR19 (WD repeat domain 19)

GO term: intraciliary transport
The bidirectional movement of large protein complexes along microtubules within a cilium, mediated by motor proteins.
Identifier: GO:0042073
Synonyms: intraflagellar transport; intraflagellar transport involved in cilium organization; intraflagellar transport involved in microtubule-based flagellum organisation
Parent terms: is a transport along microtubule; part of cilium organization
Child terms with annotated genes: intraciliary anterograde transport (6); intraciliary retrograde transport (10); intraciliary transport involved in cilium assembly (6)
